GO term: T cell differentiation involved in immune response
Species: Sus scrofa
Database: Gene Ontology annotations
Description: The process in which an antigenically naive T cell acquires the specialized features of an effector, regulatory, or memory T cell as part of an immune response. Effector T cells include cells which provide T cell help or exhibit cytotoxicity towards other cells.
Identifier: GO:0002292
Parent terms: is a T cell activation involved in immune response; is a T cell differentiation
Child terms with annotated genes: CD8-positive, alpha-beta T cell differentiation involved in immune response (1); T-helper 1 cell differentiation (7); T-helper 2 cell differentiation (4); T-helper 17 cell differentiation (9)
Aspect: biological process
Evidence codes: IEA electronic annotation

Genes annotated directly (1):
- SEMA4A (semaphorin 4A): involved in, IEA

Further genes annotated to more specific terms (18):
- BATF (basic leucine zipper ATF-like transcription factor)
- ENTPD7 (ectonucleoside triphosphate diphosphohydrolase 7)
- EOMES (eomesodermin)
- GATA3 (GATA binding protein 3)
- IL10 (interleukin 10)
- IL6 (interleukin 6)
- IL6R (interleukin 6 receptor)
- IRF4 (interferon regulatory factor 4)
- KMT2A (lysine methyltransferase 2A)
- LY9 (lymphocyte antigen 9)
- MEN1 (menin 1)
- MTOR (mechanistic target of rapamycin kinase)
- NFKBIZ (NFKB inhibitor zeta)
- SLAMF6 (SLAM family member 6)
- SPN (sialophorin)
- STAT3 (signal transducer and activator of transcription 3)
- TBX21 (T-box transcription factor 21)
- TMEM98 (transmembrane protein 98)
